Organism: Homo sapiens
Source: Enrichr library Rare Diseases AutoRIF Gene Lists
Set type: genes associated with a disease
Resource: https://amp.pharm.mssm.edu/geneshot/

Genes (127):
- ABR (ABR activator of RhoGEF and GTPase)
- ACE (angiotensin I converting enzyme)
- ACR (acrosin)
- ACTA2 (actin alpha 2, smooth muscle)
- ADAM12 (ADAM metallopeptidase domain 12)
- ADIPOQ (adiponectin, C1Q and collagen domain containing)
- ALK (ALK receptor tyrosine kinase)
- ARC (activity regulated cytoskeleton associated protein)
- BAD (BCL2 associated agonist of cell death)
- BANK1 (B cell scaffold protein with ankyrin repeats 1)
- BCR (BCR activator of RhoGEF and GTPase)
- BLK (BLK proto-oncogene, Src family tyrosine kinase)
- C3 (complement C3)
- C4B (complement C4B (Chido/Rodgers blood group))
- CAD (carbamoyl-phosphate synthetase 2, aspartate transcarbamylase, and dihydroorotase)
- CCL18 (C-C motif chemokine ligand 18)
- CCL2 (C-C motif chemokine ligand 2)
- CCN2 (cellular communication network factor 2)
- CD14 (CD14 molecule)
- CD163 (CD163 molecule)
- CD19 (CD19 molecule)
- CD22 (CD22 molecule)
- CD28 (CD28 molecule)
- CD34 (CD34 molecule)
- CD4 (CD4 molecule)
- CD40 (CD40 molecule)
- CD44 (CD44 molecule (IN blood group))
- CD68 (CD68 molecule)
- CD69 (CD69 molecule)
- CENPA (centromere protein A)
- CENPB (centromere protein B)
- CIC (capicua transcriptional repressor)
- COL18A1 (collagen type XVIII alpha 1 chain)
- COL1A1 (collagen type I alpha 1 chain)
- COL1A2 (collagen type I alpha 2 chain)
- CPD (carboxypeptidase D)
- CRP (C-reactive protein)
- CSK (C-terminal Src kinase)
- CTLA4 (cytotoxic T-lymphocyte associated protein 4)
- CXCL10 (C-X-C motif chemokine ligand 10)
- CXCL8 (C-X-C motif chemokine ligand 8)
- CXCL9 (C-X-C motif chemokine ligand 9)
- DR1 (down-regulator of transcription 1)
- DROSHA (drosha ribonuclease III)
- EXOSC10 (exosome component 10)
- F2 (coagulation factor II, thrombin)
- FAS (Fas cell surface death receptor)
- FBN1 (fibrillin 1)
- FGF2 (fibroblast growth factor 2)
- FLI1 (Fli-1 proto-oncogene, ETS transcription factor)
- FOS (Fos proto-oncogene, AP-1 transcription factor subunit)
- FOXP3 (forkhead box P3)
- GPI (glucose-6-phosphate isomerase)
- HLA-A (major histocompatibility complex, class I, A)
- HLA-B (major histocompatibility complex, class I, B)
- HLA-C (major histocompatibility complex, class I, C)
- HLA-DQB1 (major histocompatibility complex, class II, DQ beta 1)
- HLA-DRB1 (major histocompatibility complex, class II, DR beta 1)
- HLA-DRB5 (major histocompatibility complex, class II, DR beta 5)
- HP (haptoglobin)
- ICAM1 (intercellular adhesion molecule 1)
- IL10 (interleukin 10)
- IL13 (interleukin 13)
- IL13RA1 (interleukin 13 receptor subunit alpha 1)
- IL17C (interleukin 17C)
- IL18 (interleukin 18)
- IL2 (interleukin 2)
- IL21 (interleukin 21)
- IL33 (interleukin 33)
- IL4 (interleukin 4)
- IL6 (interleukin 6)
- IRF5 (interferon regulatory factor 5)
- ITCH (itchy E3 ubiquitin protein ligase)
- ITGA4 (integrin subunit alpha 4)
- JAK2 (Janus kinase 2)
- KIT (KIT proto-oncogene, receptor tyrosine kinase)
- KL (klotho)
- LAT (linker for activation of T cells)
- LSS (lanosterol synthase)
- MAL (mal, T cell differentiation protein (MAL blood group))
- MIF (macrophage migration inhibitory factor)
- MOK (MOK protein kinase)
- MPO (myeloperoxidase)
- MSC (musculin)
- MTOR (mechanistic target of rapamycin kinase)
- MUC1 (mucin 1, cell surface associated)
- NUCLEOLIN (nucleolin multifunctional protein)
- OSM (oncostatin M)
- PAH (phenylalanine hydroxylase)
- PALM (paralemmin)
- PCNA (proliferating cell nuclear antigen)
- PDGFB (platelet derived growth factor subunit B)
- PDGFRB (platelet derived growth factor receptor beta)
- POLE (DNA polymerase epsilon, catalytic subunit)
- POMC (proopiomelanocortin)
- PVR (PVR cell adhesion molecule)
- RHO (rhodopsin)
- SCT (secretin)
- SELE (selectin E)
- SERPINE1 (serpin family E member 1)
- SIGLEC1 (sialic acid binding Ig like lectin 1)
- SMAD2 (SMAD family member 2)
- SMAD3 (SMAD family member 3)
- SNRPF (small nuclear ribonucleoprotein polypeptide F)
- SNRPN (small nuclear ribonucleoprotein polypeptide N)
- SP1 (Sp1 transcription factor)
- SPARC (secreted protein acidic and cysteine rich)
- SRC (SRC proto-oncogene, non-receptor tyrosine kinase)
- SSB (small RNA binding exonuclease protection factor La)
- STAT3 (signal transducer and activator of transcription 3)
- STAT4 (signal transducer and activator of transcription 4)
- TGFB1 (transforming growth factor beta 1)
- TGFB2 (transforming growth factor beta 2)
- THBS1 (thrombospondin 1)
- TLE5 (TLE family member 5, transcriptional modulator)
- TLR2 (toll like receptor 2)
- TLR4 (toll like receptor 4)
- TNF (tumor necrosis factor)
- TNFSF13B (TNF superfamily member 13b)
- TNFSF4 (TNF superfamily member 4)
- TOP1 (DNA topoisomerase I)
- TOP2A (DNA topoisomerase II alpha)
- TSLP (thymic stromal lymphopoietin)
- TTPA (alpha tocopherol transfer protein)
- VEGFA (vascular endothelial growth factor A)
- VWF (von Willebrand factor)
- XRCC6 (X-ray repair cross complementing 6)

Set: Diffuse scleroderma
